WDR45
Homo sapiens, miEAA, NPInter mature

microRNAs (7):
hsa-miR-338-3p, hsa-miR-187-3p, hsa-miR-185-3p, hsa-miR-4644, hsa-miR-1224-3p, hsa-miR-4306, hsa-miR-491-3p
